Hypoxia
Homo sapiens, DisGeNET, curated associations

UMLS: C0242184
Class: Pathologic Function

Associated genes (33):
- ACADVL (acyl-CoA dehydrogenase very long chain): score 0.30; CTD; 1 papers
- ACTB (actin beta): score 0.30; CTD; 1 papers
- ADK (adenosine kinase): score 0.30; CTD; 1 papers
- AHCY (adenosylhomocysteinase): score 0.30; CTD; 1 papers
- ALDOB (aldolase, fructose-bisphosphate B): score 0.30; CTD; 1 papers
- APOA1 (apolipoprotein A1): score 0.30; CTD; 1 papers
- ATF4 (activating transcription factor 4): score 0.30; CTD; 1 papers
- ATP5F1B (ATP synthase F1 subunit beta): score 0.30; CTD; 1 papers
- BDNF (brain derived neurotrophic factor): score 0.30; CTD; 1 papers
- CA9 (carbonic anhydrase 9): score 0.30; CTD; 1 papers
- CPA2 (carboxypeptidase A2): score 0.30; CTD; 1 papers
- CS (citrate synthase): score 0.30; CTD; 1 papers
- CTRB1 (chymotrypsinogen B1): score 0.30; CTD; 1 papers
- SARDH (sarcosine dehydrogenase): score 0.30; CTD; 1 papers
- EGR1 (early growth response 1): score 0.30; CTD; 1 papers
- ESD (esterase D): score 0.30; CTD; 1 papers
- GAPDH (glyceraldehyde-3-phosphate dehydrogenase): score 0.30; CTD; 1 papers
- GNAS (GNAS complex locus): score 0.30; CTD; 1 papers
- MPO (myeloperoxidase): score 0.30; CTD; 1 papers
- NME1 (NME/NM23 nucleoside diphosphate kinase 1): score 0.30; CTD; 1 papers
- NOS1 (nitric oxide synthase 1): score 0.30; CTD; 1 papers
- NOS3 (nitric oxide synthase 3): score 0.30; CTD; 1 papers
- NPPA (natriuretic peptide A): score 0.30; CTD; 1 papers
- PCK2 (phosphoenolpyruvate carboxykinase 2, mitochondrial): score 0.30; CTD; 1 papers
- PDYN (prodynorphin): score 0.30; CTD; 1 papers
- PLAT (plasminogen activator, tissue type): score 0.30; CTD; 1 papers
- POMC (proopiomelanocortin): score 0.30; CTD; 2 papers
- RPS2 (ribosomal protein S2): score 0.30; CTD; 1 papers
- RPS14 (ribosomal protein S14): score 0.30; CTD; 1 papers
- SOD2 (superoxide dismutase 2): score 0.30; CTD; 2 papers
- TFPI (tissue factor pathway inhibitor): score 0.30; CTD; 1 papers
- TKT (transketolase): score 0.30; CTD; 1 papers
- ALDH1L1 (aldehyde dehydrogenase 1 family member L1): score 0.30; CTD; 1 papers
